Organism: Bos taurus
Source: Gene Ontology annotations
Aspect: biological process
Evidence codes: IEA electronic annotation

Genes annotated directly (1):
- PRICKLE1 (prickle planar cell polarity protein 1): involved in, IEA

GO term: glial cell growth
Growth of glial cells, non-neuronal cells that provide support and nutrition, maintain homeostasis, form myelin, and participate in signal transmission in the nervous system.
Identifier: GO:0042065
Parent terms: is a developmental cell growth; part of gliogenesis
